GO term: dUDP biosynthetic process
Species: Sus scrofa
Database: Gene Ontology annotations
Description: The chemical reactions and pathways resulting in the formation of dUDP, deoxyuridine diphosphate (2'-deoxy-5'-uridylyl phosphate).
Identifier: GO:0006227
Synonyms: dUDP anabolism; dUDP biosynthesis; dUDP formation; dUDP synthesis
Parent terms: is a deoxyribonucleoside diphosphate biosynthetic process; is a pyrimidine deoxyribonucleoside diphosphate biosynthetic process; is a pyrimidine deoxyribonucleotide biosynthetic process; is a dUDP metabolic process
Aspect: biological process
Evidence codes: IBA biological aspect of ancestor

Genes annotated directly (2):
- DTYMK (deoxythymidylate kinase): involved in, IBA
- CMPK2 (cytidine/uridine monophosphate kinase 2): involved in, IBA
